Organism: Mus musculus
Source: Alliance of Genome Resources disease annotations
Evidence codes: IEA electronic annotation

Associated genes (26):
- Calr (calreticulin): implicated via orthology, IEA based on CALR (Hsa)
- Uba52 (ubiquitin A-52 residue ribosomal protein fusion product 1): marker via orthology, IEA based on UBA52 (Hsa)
- Tyms (thymidylate synthase): implicated via orthology, IEA based on TYMS (Hsa)
- Src (src proto-oncogene, non-receptor tyrosine kinase): marker via orthology, IEA based on SRC (Hsa)
- Tnfrsf17 (tumor necrosis factor receptor superfamily, member 17): implicated via orthology, IEA based on TNFRSF17 (Hsa)
- Braf (B-Raf proto-oncogene, serine/threonine kinase): implicated via orthology, IEA based on BRAF (Hsa)
- Tnfrsf1a (tumor necrosis factor receptor superfamily, member 1a): marker via orthology, IEA based on TNFRSF1A (Hsa)
- Efnb2 (ephrin B2): implicated via orthology, IEA based on EFNB2 (Hsa)
- H2-Aa (histocompatibility 2, class II antigen A, alpha): implicated via orthology, IEA based on HLA-DQA1 (Hsa)
- Tlr3 (toll-like receptor 3): marker via orthology, IEA based on TLR3 (Hsa)
- Igf2r (insulin-like growth factor 2 receptor): marker via orthology, IEA based on IGF2R (Hsa)
- Prf1 (perforin 1 (pore forming protein)): implicated via orthology, IEA based on Prf1 (Rno)
- Vegfa (vascular endothelial growth factor A): implicated via orthology, IEA based on VEGFA (Hsa)
- Slco1b2 (solute carrier organic anion transporter family, member 1b2): marker via orthology, IEA based on SLCO1B3 (Hsa)
- Kmt2d (lysine (K)-specific methyltransferase 2D): marker via orthology, IEA based on KMT2D (Hsa)
- Crkl (Crk like proto-oncogene, adaptor protein): marker via orthology, IEA based on CRKL (Hsa)
- Tnfrsf1b (tumor necrosis factor receptor superfamily, member 1b): marker via orthology, IEA based on TNFRSF1B (Hsa)
- Cxcl5 (C-X-C motif chemokine ligand 5): implicated via orthology, IEA based on Cxcl6 (Rno)
- Fut2 (fucosyltransferase 2): implicated via orthology, IEA based on Fut2 (Rno)
- Flt3l (FMS-like tyrosine kinase 3 ligand): implicated via orthology, IEA based on FLT3LG (Hsa)
- Tgfb1 (transforming growth factor, beta 1): marker via orthology, IEA based on TGFB1 (Hsa)
- Tgfb2 (transforming growth factor, beta 2): marker via orthology, IEA based on TGFB2 (Hsa)
- Foxa1 (forkhead box A1): marker via orthology, IEA based on FOXA1 (Hsa)
- Fut1 (fucosyltransferase 1): implicated via orthology, IEA based on Fut1 (Rno)
- Hpgd (hydroxyprostaglandin dehydrogenase 15 (NAD)): implicated via orthology, IEA based on HPGD (Hsa)
- Axin2 (axin 2): marker via orthology, IEA based on AXIN2 (Hsa)

Further genes annotated to more specific terms (56):
Abhd5, Anxa7, Apc, Bax, Bcl2, Ca12, Chd4, Csf1r, Ctnnb1, Cyp24a1, Daxx, Eef2, Fech, Fosl1, Fosl2, Gata1, Gstk1, Gsto1, Gstp1, Gstp2, Gstp3, Gstt1, Hmgb1, Jak2, Kdm6a,
Lox, Map2k7, Mapk1, Mapk3, Mgmt, Mir155, Mmp2, Mmp9, Myd88, Nos2, Pcsk5, Pfas, Pik3ca, Pik3r3, Rac1, Rnaset2a, Rnaset2b, Runx1, Slc67a1, Smc2, Srsf4, Srsf5, Srsf6, Stat1, Stat3,
Stat5a, Stat5b, Stat6, Tet2, Ubr5, Vegfc

Disease: colon carcinoma
A colon cancer that has material basis in abnormally proliferating cells derives from epithelial cells.
Identifier: DOID:1520
Synonyms: carcinoma of colon; colonic carcinoma
Parent terms: is a colon cancer; is a carcinoma
Child terms with annotated genes: colon adenocarcinoma (59)
